Organism: Rattus norvegicus
Source: Rat Genome Database disease ontology annotations
Evidence codes: ISO sequence orthology

Genes annotated directly (1):
- Gatc (glutamyl-tRNA amidotransferase subunit C): ISO from OMIM; ISO from ClinVar PMID:25741868

Disease: combined oxidative phosphorylation deficiency 42
A combined oxidative phosphorylation deficiency that has material basis in homozygous or compound heterozygous mutation in the GATC gene on chromosome 12q24.31.
Identifier: DOID:0112118
Synonyms: COXPD42
Parent terms: is a autosomal recessive disease; is a combined oxidative phosphorylation deficiency
